Organism: Homo sapiens
Source: Harmonizome dataset PFOCR Pathway Figure Associations 2024
Set type: pathway
Association: protein-pathway associations extracted from figures in published literature
Measurement: association by literature curation

Genes (8):
BAD RHOA CRK TRAF6 FRS2 GAB1 SHE GRB2

Gene set: PMC10525526__F1
Phenotype Alterations in the Cecal Ecosystem Involved in the Asymptomatic Intestinal Persistence of Paratyphoid Salmonella in Chickens (Pathway Figure Optical Character Recognition, )
Study: PMC10525526
Link: https://pfocr.wikipathways.org/figures/PMC10525526__F1.html
